# RNA methyltransferase activity (GO:0008173)

Organism: Saccharomyces cerevisiae
Source: YeastEnrichr library GO Molecular Function 2018
Set type: genes annotated to a Gene Ontology molecular function

Genes (11):
MRM2 NOP1 NOP2 PPM2 RCM1 SPB1 TGS1 TRM12 TRM5 TRM7 TYW3
